# hsa-miR-4661-3p

Organism: Homo sapiens
Source: Enrichr library TargetScan microRNA 2017
Set type: predicted targets of a microRNA
Resource: http://www.targetscan.org/

Genes (1577):
CNTN5, NKD1, SNX27, KTI12, MYB, ZDHHC4, CARD11, SUCNR1, RNF222, AK3, PCDHA2, ARFGEF2, URGCP, OLFM1, LRRC4B, FZD7, KIAA1549, UBE2W, SLC25A1, SLC26A7, LYST, ADAMTSL2, KCTD7, CNST, GNL3L,
TXNDC16, ZNF33A, AREL1, ABHD13, KCNMA1, TPM3, POLR1C, ADAM11, CLIP2, NOL12, FBXO21, KPNA6, TASP1, NKX6-3, NFATC4, GNAI1, PDIA3, HERPUD2, SYS1, MEOX1, TNRC6B, SLC12A1, DNAJC18, DTX3L, CCDC73,
TSPAN14, RAB1A, SLC7A14, GABRB3, NUS1, PDE2A, UBL4B, ZWINT, KIAA0930, PRKAR2B, ATG7, P2RY2, STC2, RNF212, PEX12, BEND4, MCCC2, MKRN1, ZNF510, CCND2, UMPS, UBOX5, BMS1, ID4, PCNX4,
TEX22, TAF7L, SEPTIN9, DEF8, PCDHA5, RAB3IP, PHF20, LILRB2, RBM33, LAMC1, DIRAS1, ZSWIM7, NDUFS3, SUCO, MAU2, ALDOB, BRWD1, DCAF5, ICOSLG, RCBTB1, NASP, MTRNR2L6, AFF2, ZFAND5, CLASP1,
MLEC, GLG1, RANBP10, CALU, MMP11, SLC12A9, UNC45A, STRIP2, GPSM1, ZBTB43, NIPAL3, POFUT2, MED15, USP20, DPYS, FDFT1, INMT, ARK2C, GORASP2, LRFN1, NSD2, PLCG1, PRR9, IGF1R, CYTH1,
HSP90B1, GMEB2, GOSR2, MDGA1, CYLD, SLC4A1AP, SPATA12, BDH2, GPATCH8, PIGK, BMF, APOBEC4, HYCC2, STEAP3, HUNK, PCDHA11, SLC29A4, SF3B3, TMEM254, SPATS2L, SSH3, SOCS3, DDX54, PGAP3, STARD3,
MICALL1, PHETA2, BHLHE40, LURAP1, STARD4, WNT8B, ATXN7L3B, COL5A3, TRDMT1, CPM, EFCAB5, PDAP1, DNAJB6, TENM1, SNAPIN, INHBB, LYPD5, LRRC55, KRTAP1-1, MRPL28, TRIQK, KANSL1, TNPO1, SANBR, MARCHF7,
TLCD3A, CDIPT, ASTN2, ZNF839, TTC28, FGFBP3, KCNH4, AMPD2, CREBRF, DUSP16, RGS16, CCR2, DDAH1, ITPRIPL2, KAZN, IL16, ZNF606, MOB3C, FIMP1, HPGD, EPC2, SNX1, CALM1, JPH2, APLNR,
NR2C2, AKT2, GREB1, RXRB, VAPA, TSPAN18, PHF13, AQP7, THEM4, FOXN4, DCAF8, CUX1, LYVE1, ITGA3, MLXIP, SMC2, KSR2, ZNF652, SNIP1, INO80, BMP7, FAM163B, SAMHD1, SIGLEC1, SMAD3,
GTF2H5, RNF40, ARHGAP28, ZNF605, LINC01600, SDR16C5, CPSF6, CAPN2, OPN1MW, FAT1, CNGA1, OTP, GK, CPLX2, ACAP2, KIF20B, JAK3, DAZ1, ARHGAP19, SUSD6, BTNL9, DMBX1, ADGRF4, BAK1, BCAT1,
TMEM200A, CEP63, PWWP2A, ZP4, BBS4, SLC25A35, SLC25A37, AGPAT4, TMEM41A, ATP8B4, TMEM203, PDE10A, NFASC, SLC25A30, LNX1, PDLIM5, BRIP1, NSD1, SERINC5, DENND11, SETBP1, TGFBR1, BCL7A, SRRM1, RCHY1,
PM20D2, ADCY1, ABCF2, TIAM2, PLXND1, TICRR, SFMBT2, FAT3, CTSO, SLC9C1, MASP1, FAM177B, SMU1, TTPAL, SCD, IQSEC2, PTPN14, SC5D, RNF187, ACVR2B, CCDC152, PSMD13, DDX46, SNX19, RUNX3,
C1orf226, TRIM10, ZNF385A, COL8A2, SHISA7, OR51D1, ULK2, LRCH1, SLC6A14, COPZ1, ATF7, ZBTB42, UNC5D, PTER, PURB, RUNX1T1, PLCB2, LENEP, ZBTB44, USP4, CEACAM7, SLC31A1, RASSF6, INSC, PCDHA3,
TRERF1, XPR1, CPS1, FASTKD2, RAPGEF1, S1PR2, METTL1, ANKRD34B, IDO2, ALPK3, ALDH5A1, RAC2, LPIN2, CLMN, RNF125, PPP1R12B, NEURL1, TRAF6, LILRA1, UBE2H, HERC6, RBBP4, TMEM121, SNX13, BRAT1,
KRTAP5-10, TAF9B, GYS1, LCE2A, NCOA3, STT3A, MAP6, HAS3, MYO5A, PRKAB2, ING5, NAB2, SLC2A10, UBN2, DENND1B, ZNF217, SYT1, IL17RD, CD8B, MORN4, ZNF699, PDK3, EEA1, SERPINB7, ENAH,
STRADB, ECHDC1, PDE3B, SLC35E2A, MAB21L3, SLC66A1, CPEB4, NBPF14, THY1, BDH1, POLR2J2, TSPAN33, GPR180, PRR5L, TTLL2, NFIX, MFRP, CBX2, CRYL1, POLI, TMEM123, SRXN1, FRAT1, IL13RA1, PFAS,
TRIM62, LCE3C, CALN1, DHX15, CREB5, CNNM3, SLC35A4, TRIM13, PAPPA, RBM38, UBE2R2, EDN3, RMND5A, PGM2L1, RHAG, TMEM192, SYNGR3, IP6K1, YTHDF1, E2F2, JUP, RFFL, MCF2L, GRIA2, TGIF2,
SHANK2, GSE1, SF3A1, BTBD7, GYG2, CD40LG, ZNF514, POU2F2, ELK1, FOXP2, KCTD8, WNT16, PHLDA2, CELF3, CCDC69, CPNE3, MKLN1, CLEC17A, CCDC107, ZHX1, GPR153, SLC25A29, MGAM, SEPTIN3, FBXO28,
KALRN, PHF2, FAM20A, TPPP, MAPDA, ZNF280B, PLEKHA6, TPMT, TMEM184B, ASPNAT, VPS13A, FXN, TFR2, NR2F2, DDX52, CEP44, PXMP4, TAOK1, ZNF281, TMEM86A, CHURC1, SPIB, TREM1, KRT28, NXPE3,
SLAIN2, RAB11FIP4, ZNF33B, TADA2B, HOGA1, SEC14L1, DRD5, GFI1, L3MBTL1, LYPD6, C3orf70, MTURN, KRT34, PRTG, BMPER, HLA-DOA, ZNF783, IDE, CHST4, NUP98, CDSN, PTGS1, F7, STARD13, ZDHHC7,
DDR1, HOMEZ, SEMA4D, NTRK2, FBXW2, KLHL42, CDS1, LYPD6B, C1orf50, DUSP19, DDHD1, SYNJ2, ZNF275, MRPS16, USP49, REPS2, S100A2, ASB6, GPR68, SLC22A20P, FAM131B, TFB1M, FYRD1, NDE1, NAA25,
ABLIM3, DGAT2, DDRGK1, IVL, SBNO1, SMPD3, AARD, TMEM170B, LAMTOR5, CD84, LIMD2, PEX5, EMP2, BCAS4, PKIA, DNAL1, MLH3, LINC00598, MAP3K2, PDCD2, ITPRIP, ERLIN2, CIBAR2, DAZAP2, BAHCC1,
DACT1, BET1, ENOX2, S100B, ZNF813, RNASE13, CRTAP, MPIG6B, NIPSNAP3A, FCRL5, INTS7, MAP2K4, ARFIP2, DGKG, MEAK7, DUSP3, GDA, PAQR5, FADS6, ZNF765, SAP30L, DHX35, KIAA1210, CDH8, GJA3,
FBXO22, OSM, TDP1, NDRG1, CA12, SCN4A, PPP6C, INPP4A, CLEC5A, TMCC3, SEMA4A, ENTPD1, MTOR, TEX15, AK2, ZKSCAN1, APPBP2, IGF2BP1, G6PC1, APPL1, MID2, GJB4, KRT32, SPATA8, NXPH3,
FGF2, ZSCAN2, IBA57, C1orf198, MPV17L, ZNF320, CA10, SOX5, MIER3, CGGBP1, PDGFRA, NANOS2, ABCC1, ZFP28, ZNF264, CYP11B2, GUCA1C, SEPTIN5, DDX51, ST8SIA1, PCDHA7, ISY1-RAB43, GPR107, CD59, WDR75,
MBNL1, YIPF1, PDXK, CHKA, TPBG, HAVCR2, CNTD1, CMBL, SMAD9, JRK, C6orf62, KCNA6, DNAJC13, DCUN1D5, USP25, SPRN, ZXDC, DNAJC24, GRIA3, CFAP44, RAB10, LARP4B, DPY19L1, KLF16, KDM2A,
CASZ1, SMAD2, ANKRD40, ALDH1A3, RCC2, AGFG1, KLRK1, CMTM4, TMTC1, LINC02902, LCE3D, UBP1, TENM4, AKAP19, KATNAL1, LSAMP, PCDHA1, PRDM1, TRIM67, GRIPAP1, PHF8, ST8SIA5, C11orf16, CMKLR2, SAE1,
SHROOM3, BRD8, LPP, SLITRK1, DAP, H6PD, QKI, CCHCR1, HACD3, SAMD12, SEZ6L2, GFRA3, GID4, SRGAP1, TUBB6, RAPH1, POGLUT1, RETREG3, CDC42BPA, GAS7, R3HDM2, GTF2H1, ZNF792, SNAPC3, ZDHHC17,
ARPC4, IPPK, LSM12, USB1, FECH, PTCHD1, CAMKK2, C9, PLEKHG7, FUT8, ST3GAL1, STAT6, SRD5A3, PLRG1, SESN2, PRSS12, MLLT6, GRM5, TCF21, POU2F1, THBD, CPD, GPR82, NUCB1, ARL10,
ZNF814, SHC2, CYB5D1, C11orf68, RRP1B, SLC19A4P, NBPF15, ITPKC, PDCD1LG2, TMEM120B, SLC35F1, PCARE, AKNA, ALDH3B2, ARF6, TPCN2, NCAPH, TRIM40, SLC43A3, ONECUT2, KRT9, TLR2, IPO9, SREK1IP1, LAMP2,
ZBTB38, MAOA, WDR20, FADS2, LRATD1, TRMT9B, PALD1, KCNQ3, SVBP, NPHP3, HNRNPA2B1, TCF3, CCDC125, FMNL3, LRTM2, UBA52, LRRC14, SIX2, SLC30A7, LDLRAD4, C1QTNF5, SFTPB, PRP4K, PITX2, SEPHS1,
ELOVL5, STMN3, KCTD12, TRMT10B, PKN1, ICAM4, SPATA13, ADGRA1, SLC37A4, TMEM26, TATDN3, FBXO33, PSMF1, NPHP1, KDM5C, DSCR4, SAMD9, MACO1, TENT5A, CSGALNACT2, DIP2B, CDHR1, ZBTB46, ATP5MF-PTCD1, PTCD1,
KLF6, PYGO2, OSBPL6, SLAMF6, DDI1, AMER1, SEL1L, PGF, ZNF324B, GALNT13, CADPS, KRTAP5-2, SCRT1, DPY19L2, HES2, SLC6A20, CRTAM, FPR3, AK4, XRCC2, PCDHA10, SMR3B, AFG2A, ZNF697, ZNF576,
SPAG6, ZNF561, ASB13, RTL6, C9orf72, SOX11, TEKT4P2, RBM23, PRCD, PPM1H, MIPOL1, RNF38, TM2D2, PODNL1, MOBP, SLC7A8, COL15A1, CSTB, AAK1, SMG1, DECR2, PKHD1, KLK2, CES5A, SOS2,
NOX1, MYO10, ACADSB, TRIL, MRPL35, SASH1, ACSL6, DAZ3, TXNDC5, MMP19, DNAJC5G, ADRB3, UBE2D4, CYSLTR2, PCDH19, RASSF10, ZNF696, ANO10, DYRK1A, ERCC4, PPP1R9A, ADH5, HDAC5, PALM2AKAP2, DCX,
BAG1, BABAM2, FUNDC2, SCN5A, SPANXN5, IL17RA, CPB2, PHOSPHO1, SHISA9, MYF6, RPL28, ITGAV, CCDC93, ZNF106, GPR158, EIF1AX, FUT9, KIF2C, TNFRSF25, MDM4, NAPG, SGPP1, SLC44A2, RAD9A, UNC80,
ST6GAL1, PABIR2, SLA, PTPRS, CAMK2B, GZF1, ZNF177, ZNF322, PDSS2, MEX3A, RAB43, CYP1B1, ZKSCAN2, INTS1, DEPTOR, PARD3B, EMC1, RNF181, CPNE7, GLIS3, BPNT2, MUC1, LRRK1, SFTPA2, RFLNB,
TENT4A, SLC20A2, STYX, GMFB, DAZ2, PITPNM3, SLC9A8, TJP2, FIGNL2, SAR1A, DENND2B, MAGI2, CLOCK, CPLX4, SLC9A9, PDCD7, CACNA1E, ATP6V1C1, PCDHA4, CLTRN, IRAK3, ZSCAN29, HPS4, SLC7A13, KIF5C,
PIGN, CBL, GAL3ST2, SYT2, COX6B1, SLC25A23, GCK, BLOC1S6, PPM1N, SORCS1, SESN1, DUSP4, NSUN7, SSH1, OPALIN, CD109, PDE9A, CSRP1, ARID3B, ABCB8, TMEM185B, NAV1, KLC4, NOTCH2, EMCN,
ARL11, CRTC1, CYP1A1, NEK1, DNAJB12, B3GNT3, MYD88, KLHL18, ZNF701, ZDHHC9, ADCYAP1, VOPP1, PRRG4, MAML3, DTD1, TMEM233, KCNK10, NDP, ENPEP, TNPO2, PCDHB16, DNAJC27, PRLR, LMOD1, TNFSF4,
SLC6A2, ZNF562, UHRF2, ZFR2, PCDHB7, TPST1, SLC35B4, ZNF75A, GRIN2A, RORA, CARD8, TIGIT, PCSK2, DZIP1, ALDH4A1, NCBP3, CWF19L1, PCDHAC1, NUDT2, PRKAG2, ARHGEF2, ABCD3, CIT, CTSZ, EXT2,
STOML1, HLA-DMB, P4HB, MMS22L, FAT4, HCN1, CTTN, CYTH2, PJA2, TRMT44, TTLL12, ZNF559-ZNF177, SLITRK3, PIK3AP1, ACACB, EPPIN-WFDC6, HMGCLL1, MARCHF3, TMEM132D, SUSD5, DDHD2, MBD1, CNKSR3, INF2, GOLPH3L,
GRIN2B, POP1, VPS13C, TC2N, TNIP3, SSR2, IGSF8, CARNMT1, KDM4C, RABGAP1, AICDA, DIXDC1, NSL1, CCDC97, KCTD15, IL6R, RELT, DNAJC16, FAR1, DSC1, SHCBP1, HSPH1, SLC46A1, TFDP2, MMRN1,
RNF169, GJB7, FANCD2, MED19, CCDC184, PATZ1, HECTD4, SRGAP3, ANKFY1, FSTL4, GABRG1, CUX2, PABIR3, HIF1AN, PCBP2, AUTS2, LPGAT1, ZNF621, SLC39A14, RREB1, LANCL2, PPP1CA, NBPF11, CNTNAP2, NALCN,
PPP1R3B, KRTAP5-8, KRT80, SMC6, PEG10, SLC35A5, AMOTL1, NLRC3, USP2, TM6SF2, NUDCD2, NAGA, KHDC4, TBC1D2B, CBX5, CAPN13, ZNF287, CRK, CHST14, PIK3CD, CCNG1, WIPF3, MAP4, PSME3, COQ7,
IMPG2, CXCR5, TMEM201, IGF1, ORC6, PIK3R5, S1PR1, ITGA7, AIRIM, CEBPG, LCE1B, LRGUK, TTC7A, MUC20, TSPAN31, NTAN1, PTCD2, CLN3, PCDHA9, NPNT, F8, RBM7, MEX3B, DAB2, PAN2,
KCNJ9, NFIB, CLTC, MGA, VAT1, IFFO2, TMPRSS4, NECTIN4, PCDHA8, SGCD, PA2G4, STIM1, TDP2, SACS, LHFPL2, KLHL31, RTN3, ARNT2, PHF21A, OPA3, CLYBL, MCMDC2, KHSRP, ADPRH, FAM120C,
FADS1, TOMM20, VIPR1, SLC6A17, PDE4B, UBE2L6, SFRP1, KLF13, ELAVL1, ZNF81, ULBP1, GINS4, PRAMEF13, IRAK4, M6PR, CYRIA, FSHB, LYRM7, ITK, SLC29A3, BHLHE41, BTN2A2, SLC25A44, C22orf46P, ABHD2,
PAQR8, TES, BMP8A, SLC66A2, ZFP14, VCAN, IGHMBP2, ARHGAP23, SLC25A48, PRAMEF14, KCNK1, MAVS, GK5, TBC1D20, GEMIN5, ADORA1, HOXD3, ERAP2, ZNF641, NUBPL, SENP3, AIFM2, SLCO2A1, PDGFB, SPTBN1,
PLEKHB2, CELSR3, GRAP, STC1, GFRA1, ARHGAP21, MAPK13, STON1, ANKH, SORBS1, SEC61A1, GFM1, NMNAT1, RTF2, SPECC1L, VPS25, EPHA8, PHF24, SLC35D1, FN1, CEP57, TATDN2, TGM2, TTC9, ABHD6,
RCN1, EYA4, NUFIP2, TBKBP1, EIF2S2, NKPD1, KLRD1, RGR, CCDC172, EIF4E3, SNHG28, ABHD15, DEFA4, SMYD1, SLC39A1, SEZ6, NEDD9, CD34, PNMA8B, PCDH15, NRARP, FXR1, FAM124A, ZNF445, ARHGAP1,
TOR1AIP2, CRACDL, FNDC5, TYW5, PTPMT1, RBM4, TMEM184A, LCN10, RANBP17, ERBB4, POFUT3, STAT2, NSUN2, PHETA1, PDE11A, TM9SF3, CLU, INPP5F, PDLIM3, ARMC5, WWC3, NFX1, GATM, ARMCX2, SLC7A6,
SAMTOR, WDR35, GRIP2, MTARC1, SAPCD2, PCDHAC2, UBE2K, MUC7, PNMA5, SNTA1, ZSCAN30, RRAGD, DLG2, USH1G, SDK2, SARM1, STAG3L3, EPB41L1, ADGRG6, AKIRIN1, DPY19L3, RILPL1, MAP3K19, SUN2, SYNPO,
BTN3A1, ECHDC2, IYD, SHISA6, NOTCH2NLA, ADGRA2, DYNC1I1, SH2D6, RGL4, MICAL3, EPG5, RAB6B, DAGLA, ATXN7L1, SEMA6A, CTSC, ALDH16A1, ZNF74, ZFAND1, BIVM, MRPL19, GATA2, STMN1, ABCA10, SRPK1,
PCLO, BFSP2, MYO1E, LRRK2, SNAP23, LUZP1, NELL2, RNF121, CLDN18, CDK17, DLX1, C1orf21, CHM, FMOD, FZR1, CX3CL1, SCN3B, SLC22A8, RAB11A, PEA15, RGS11, TRIM33, GADL1, ZNF557, STAG3L2,
EFNB3, MBP, FLCN, BCAS2, MAP1LC3A, OGG1, MLANA, KLRC4-KLRK1, SLC39A8, PLXNB2, DSG3, TYSND1, PTPRF, GIMAP1, SP7, KPNA3, PYGB, NFYA, TMEM161B, ELOA, SLC18B1, DNPEP, TPD52, MARS2, SERTM1,
ZDHHC23, CCDC34, MTMR9, PCDHA12, SEC24C, ZNF782, VXN, CNNM4, ANKRD52, NEBL, NFKBIE, MTHFR, GATC, SLC40A1, HDAC4, PGM5, GOSR1, GGA2, PTPRH, GABRA2, KIAA2013, TRMT1L, DAZ4, SLC37A3, PAIP2B,
SELENOF, JMJD4, DCAF11, HOXD11, CBLN2, SLC16A10, ATAD1, BTN3A2, ZNF710, NRSN2, IFT56, SOX9, CEP104, TRMT61A, XPO4, TRIM65, TREML4, ST6GALNAC4, MPZ, ZFYVE26, SMOC2, LEPROT, CACNG2, CACNG8, PCDHA6,
OTUB1, ZFHX3, P2RY8, DUOX2, DRP2, CPXCR1, PAX7, PLXDC1, PARVA, HOXB13, RBMS2, HSPA12A, CALML4, MAK16, SLC39A3, LONP2, ARSJ, SLCO2B1, MSN, RNF216, RAB3B, USP6NL, TRIM35, MEGF6, PTPRT,
SLC4A1, PIRT, CPLANE2, SNX21, AQP10, GBP6, TMEM121B, ZNF107, LEP, CRACD, FCRL4, AXL, TMEM144, SPATA31D4, TIPE1, CAPRIN1, TBX19, C5orf22, ZIC5, FOXRED1, PLEKHA8, PDE4C, FAXC, MED28, PRR23A,
RPL18, LIFR, SBF2, RAB1B, FAM219B, FYB2, LYN, HINFP, ZNF648, SLC13A2, DUS2, POGLUT3, NAPB, C20orf203, HSPA13, KLF8, PRPF40A, TP73, SPRING1, GNL1, PPFIA4, SLC6A12, VASH1, CTNND2, PCDHA13,
DISC1, PRAMEF1, CD200R1L, KCNE1, YEATS4, VSIG4, EPAS1, ZNF516, PRX, CMTM3, AMMECR1L, ORAI2, TNFSF9, THSD4, KIFBP, DEFB121, ZDHHC15, PRRC1, SLC48A1, CHD5, MAN1B1, NDUFA9, ZIC4, CHD2, SRC,
TM9SF4, MXRA7, GPER1, SLC17A7, PTGFR, PIGX, MAML1, ABHD12B, CYP4F22, CERKL, FLT1, PPP2R1A, RNASE4, NLN, GNAI3, JADE1, CTC1, RANGRF, ART4, PHACTR2, SRGAP2, EPPIN, NBPF3, TMEM127, NRK,
SLC35E2B, CHRDL1
